Set: LINC02616
Species: Homo sapiens
Database: Enrichr library lncHUB lncRNA Co-Expression
Set type: genes whose expression correlates most with the named gene across public RNA-seq samples
Resource: https://amp.pharm.mssm.edu/lnchub/

Genes (100):
- MS4A13 (membrane spanning 4-domains A13)
- SSX2B (SSX family member 2B)
- MAGEC2 (MAGE family member C2)
- MAGEA2 (MAGE family member A2)
- CIAO1 (cytosolic iron-sulfur assembly component 1)
- OR8G1 (olfactory receptor family 8 subfamily G member 1)
- SERPINE2 (serpin family E member 2)
- DDX53 (DEAD-box helicase 53)
- CTAG2 (cancer/testis antigen 2)
- TGIF2LX (TGFB induced factor homeobox 2 like X-linked)
- KLF14 (KLF transcription factor 14)
- TEX13C (TEX13 family member C)
- OR8A1 (olfactory receptor family 8 subfamily A member 1)
- XAGE1B (X antigen family member 1B)
- MAGEA12 (MAGE family member A12)
- TP53TG3B (TP53 target 3B)
- CTAG1A (cancer/testis antigen 1A)
- GAGE10 (G antigen 10)
- PAGE5 (PAGE family member 5)
- GAGE12G (G antigen 12G)
- GAGE12F (G antigen 12F)
- CTAG1B (cancer/testis antigen 1B)
- PAGE2 (PAGE family member 2)
- VCX (variable charge X-linked)
- TGIF2LY (TGFB induced factor homeobox 2 like Y-linked)
- SSX7 (SSX family member 7)
- GAGE12H (G antigen 12H)
- MAGEA6 (MAGE family member A6)
- MAGEA3 (MAGE family member A3)
- FAM133A (family with sequence similarity 133 member A)
- CBX8 (chromobox 8)
- CDH19 (cadherin 19)
- MAGEC1 (MAGE family member C1)
- CSAG3 (CSAG family member 3)
- GAGE12J (G antigen 12J)
- SSX1 (SSX family member 1)
- LRIF1 (ligand dependent nuclear receptor interacting factor 1)
- XAGE1A (X antigen family member 1A)
- SSX2 (SSX family member 2)
- CSAG2 (CSAG family member 2)
- MAGEA10 (MAGE family member A10)
- YTHDF2 (YTH N6-methyladenosine RNA binding protein F2)
- PPP4R3C (protein phosphatase 4 regulatory subunit 3C)
- GAGE12C (G antigen 12C)
- SSX5 (SSX family member 5)
- SHC4 (SHC adaptor protein 4)
- FMN1 (formin 1)
- CATSPERT (catsper channel auxiliary subunit tau)
- TP53TG3F (TP53 target 3 family member F)
- TPTE (transmembrane phosphatase with tensin homology)
- MOK (MOK protein kinase)
- COX7B2 (cytochrome c oxidase subunit 7B2)
- CDK2 (cyclin dependent kinase 2)
- MAGEA1 (MAGE family member A1)
- TP53TG3 (TP53 target 3)
- WDR46 (WD repeat domain 46)
- GAGE1 (G antigen 1)
- MAGEB1 (MAGE family member B1)
- SOX10 (SRY-box transcription factor 10)
- DCAF8L2 (DDB1 and CUL4 associated factor 8 like 2)
- GAGE12B (G antigen 12B)
- PLOD3 (procollagen-lysine,2-oxoglutarate 5-dioxygenase 3)
- TP53TG3D (TP53 target 3D)
- PLXNA1 (plexin A1)
- MAGEB16 (MAGE family member B16)
- MAGEA2B (MAGE family member A2B)
- GTSF1 (gametocyte specific factor 1)
- MAGEB6 (MAGE family member B6)
- TP53TG3E (TP53 target 3 family member E)
- GAGE2A (G antigen 2A)
- CSAG1 (chondrosarcoma associated gene 1)
- WDCP (WD repeat and coiled coil containing)
- SNCA (synuclein alpha)
- PMEL (premelanosome protein)
- MAGEA11 (MAGE family member A11)
- OR8G5 (olfactory receptor family 8 subfamily G member 5)
- ARHGEF11 (Rho guanine nucleotide exchange factor 11)
- ZNF280A (zinc finger protein 280A)
- RXYLT1 (ribitol xylosyltransferase 1)
- NAA11 (N-alpha-acetyltransferase 11, NatA catalytic subunit)
- SLC25A13 (solute carrier family 25 member 13)
- PAGE2B (PAGE family member 2B)
- MAGEB2 (MAGE family member B2)
- VCX3B (variable charge X-linked 3B)
- GAGE12D (G antigen 12D)
- GAGE13 (G antigen 13)
- TUBA3C (tubulin alpha 3c)
- SSX3 (SSX family member 3)
- PIGW (phosphatidylinositol glycan anchor biosynthesis class W)
- GAGE12E (G antigen 12E)
- CT55 (cancer/testis antigen 55)
- TP53TG3C (TP53 target 3C)
- ST3GAL6 (ST3 beta-galactoside alpha-2,3-sialyltransferase 6)
- ZNF280B (zinc finger protein 280B)
- CYTH3 (cytohesin 3)
- PPT2 (palmitoyl-protein thioesterase 2)
- GAGE2E (G antigen 2E)
- POLR3G (RNA polymerase III subunit G)
- ZNF595 (zinc finger protein 595)
- PRAME (PRAME nuclear receptor transcriptional regulator)
